GO term: nuclear vitamin D receptor binding
Species: Danio rerio
Database: Gene Ontology annotations
Description: Binding to a nuclear vitamin D receptor, a nuclear receptor that mediates the action of vitamin D by binding DNA and controlling the transcription of hormone-sensitive genes.
Identifier: GO:0042809
Synonyms: VDR binding
Parent terms: is a nuclear receptor binding
Aspect: molecular function
Evidence codes: IBA biological aspect of ancestor; IPI physical interaction

Genes annotated directly (3):
- runx2b (RUNX family transcription factor 2b): enables, IPI with vdra PMID:20236534
- med1l (mediator complex subunit 1-like): enables, IBA
- med1 (mediator complex subunit 1): enables, IBA
